Phenotype: Premature sagging cheeks
Species: Homo sapiens
Database: Human Phenotype Ontology gene annotations
Description: Drooping or sinking of tissues of the cheeks more than would be expected at a given age. Sagging can occur due to a relative excess of skin and/or lack of elastic recoil as well as fat accumulation.
Identifier: HP:0034273
Synonyms: Premature facial sagging
Parent terms: is a Abnormal cheek morphology

Genes with this phenotype in their diseases (6):
- AEBP1 (AE binding protein 1): Ehlers-Danlos syndrome, classic-like, 2 (OMIM:618000, 1/1)
- ATP6V1E1 (ATPase H+ transporting V1 subunit E1): autosomal recessive cutis laxa type 2C (OMIM:617402, 2/2)
- EMILIN1 (elastin microfibril interfacer 1): arterial tortuosity-bone fragility syndrome (OMIM:620908, 2/6)
- FBLN5 (fibulin 5): cutis laxa, autosomal recessive, type 1A (OMIM:219100, 1/2)
- LTBP1 (latent transforming growth factor beta binding protein 1): cutis laxa, autosomal recessive, type 2E (OMIM:619451, 7/8)
- PYCR1 (pyrroline-5-carboxylate reductase 1): autosomal recessive cutis laxa type 2B (OMIM:612940, 5/5)
